Gene list: 17597811-SuppTable2
Species: Homo sapiens
Database: Harmonizome dataset GeneSigDB Published Gene Signatures
Study: PMID:17597811
Link: http://genesigdb.org/genesigdb/signaturedetail.jsp?signatureId=17597811-SuppTable2
Set type: PubMedID
Association: gene-PubMedID associations by PubMedID of publication reporting gene signature
Measurement: association by data aggregation

Genes (386):
ABCD1, ACLY, ACO1, ACSM3, ADAM12, ADAR, ADCY7, AGBL5, AHI1, AK2, ALK, ALX1, AP5Z1, APRT, APTX, AQP3, ARFIP1, ARID3B, ARIH2, ARL4C, ARL6IP4, ASRGL1, ATF5, ATM, ATP10A,
ATP9A, ATRX, B4GALT4, BCAT1, BEX3, BMPR1A, BTN2A2, CA12, CA7, CACNA1I, CACNA2D1, CAMKK2, CAPN3, CAPRIN2, CARD9, CARM1, CAT, CAVIN2, CCDC15, CCDC28A, CCL23, CD200, CD34, CD47, CD7,
CD84, CDK2, CDK5R1, CENPI, CEP135, CETN1, CFLAR, CHGB, CHMP2B, CHRM5, CHST5, CHST7, CLN8, CLSPN, CLXN, CNOT4, CNR1, COL4A5, COMMD4, COPS5, CREG1, CRP, CS, CSTF1, CTBP2,
CTH, CYB5R5, CYP2C18, DCK, DCUN1D4, DENND3, DGKD, DHFR, DLC1, DOCK9, DSC1, DST, DUSP5, DZIP3, EDDM3A, EEF1D, EGFL6, EHD1, EIF3D, EIF3F, ELOC, EMC1, EMC9, EML2, EPHA1,
EPHB2, EPHX2, ERG28, ESYT1, ETFDH, EXOSC4, EXOSC7, FADS1, FAM131A, FAM171A1, FBXO28, FCAR, FEM1B, FHL1, FKBP1B, FLAD1, FOXO3, FRY, FXYD5, GABBR2, GAD1, GDI2, GHITM, GJB3, GK,
GNAQ, GNRHR, GOT1, GP5, GP6, GPI, GPM6B, GPR135, GPR137B, GPR21, GPR6, GRHPR, GTSE1, GUCA1B, H3C10, H4C3, HEG1, HFE, HMGB1, HMGN5, HOXA10, HOXA2, HOXA3, HOXA4, HOXA5,
HOXA6, HOXA7, HOXB2, HOXB3, HOXB5, HOXB6, HOXB9, HOXC4, HOXD4, HPCAL1, HSD17B4, HSP90AA1, HSPB1, HTRA1, HUS1, IDE, IL15, INSIG1, INSL3, IP6K1, IQCE, ITGAX, KCNE5, KCNQ1, KIF22,
KIF3A, KPNA4, KRT10, KYNU, LAMP5, LAX1, LDLR, LEPROT, LGR4, LHFPL6, LIMS1, LPAR6, LRP4, LRRN2, LTBP4, LUZP4, MACIR, MAGEA9, MAN2A2, MAP3K5, MAP3K7, MAP4K1, MBNL2, MCHR1, MEF2A,
MEIS1, METAP2, MFAP3, MIR3187, MLNR, MPHOSPH6, MPHOSPH8, MRE11, MSH3, MT1P3, MTCL1, MTX2, MYBPC3, MYO1C, NBL1, NCAM2, NCOA2, NEK7, NFATC1, NFE2, NFE2L2, NFYC, NHERF1, NIPBL, NPAT,
NUP43, OAZ3, OGFOD3, ORC6, OSTF1, PAK1IP1, PBX3, PCDHGC3, PCSK6, PDCD1, PDE2A, PDE3A, PDE4D, PDS5B, PDX1, PES1, PHB2, PI4K2A, PI4KB, PKN2, PKNOX1, PLCB3, PLCB4, PLEKHG3, PLEKHO1,
PLSCR2, PMAIP1, POLR1G, POLR2C, POU3F1, POU6F1, PPARGC1A, PPM1F, PPP1R16B, PPP1R8, PRAME, PSG9, PSMA6, PTCH1, PTPN11, PTPN4, PURA, PYGB, QARS, RAB11A, RAB38, RAB4A, RAD1, RAD50, RAD51,
RAP2A, RAPSN, RARA, RASSF7, RBM25, RBM5, RER1, RERE, RETN, RETREG1, RGSL1, RHEB, RNF130, RNU1-1, RPL28, RRP9, RSRC1, RTL8C, RTN2, RUNX1T1, RWDD1, RYBP, SC5D, SCGB1D1, SCHIP1,
SCRN1, SDS, SEL1L3, SELENOP, SERINC3, SERPINF1, SH3BP2, SH3GL1, SIX6, SLC39A1, SLC46A3, SLIT3, SMC4, SNRK, SNX10, SOX13, SP3, SPDL1, SPG7, SPINK2, SPTAN1, SRPK2, SSX2IP, SSX4B, SSX7,
ST14, ST3GAL2, SUN2, SURF1, SVIL, TANK, TBC1D17, TCEAL9, TCF7, TCP10L3, TECTA, TERF2, TFDP2, TGS1, TJP2, TM2D3, TMCO1, TMEM14A, TMEM243, TMPRSS2, TMT1A, TNC, TNFRSF25, TNS3, TOP1,
TRAF3IP3, TRAF6, TRAPPC3, TRIM38, TRPM4, TRPM8, TST, TTC21B, TUFM, TVP23B, TXNIP, UBE2K, UBE2L3, UBR2, UGGT1, UGT2B15, UNKL, UXT, VCP, VOPP1, WHRN, WNK1, WNT5A, WRAP73, WWP1,
XPC, XPNPEP1, XRCC6, ZFR2, ZMYM2, ZMYND10, ZNF135, ZNF287, ZNF322P1, ZNF768, ZNF780A
